regulation of telomere maintenance
Bos taurus, Gene Ontology annotations

Any process that modulates the frequency, rate or extent of a process that affects and monitors the activity of telomeric proteins and the length of telomeric DNA.

Identifier: GO:0032204
Parent terms: is a regulation of chromosome organization; is a regulation of DNA metabolic process
Regulates: regulates telomere maintenance
Child terms with annotated genes: negative regulation of telomere maintenance (19); positive regulation of telomere maintenance (24); regulation of telomere maintenance via recombination (1); regulation of telomere capping (7); regulation of telomere maintenance via telomere lengthening (18); regulation of t-circle formation (3); regulation of telomere maintenance in response to DNA damage (10); regulation of telomeric loop disassembly (3)
Aspect: biological process
Evidence codes: IBA biological aspect of ancestor; IEA electronic annotation; ISS sequence or structural similarity

Genes annotated directly (2):
- MYC (MYC proto-oncogene, bHLH transcription factor): involved in, ISS; IEA
- YLPM1 (YLP motif containing 1): involved in, IBA

Genes annotated directly: involved in, IEA (6):
- ERCC1 (ERCC excision repair 1, endonuclease non-catalytic subunit)
- HDAC8 (histone deacetylase 8)
- MCRS1 (microspherule protein 1)
- SLX1A (structure-specific endonuclease subunit SLX1A)
- SMG5 (SMG5 nonsense mediated mRNA decay factor)
- TERF2IP (TERF2 interacting protein)

Further genes annotated to more specific terms (33):
ACD ACTL6A ATM ATRX CTC1 DCP2 DHX36 ERCC4 EXOSC10 GNL3 HNRNPA1 INO80C NAT10 NBN NFRKB PIF1 PML POT1 PTGES3 RAD50 RTEL1 RUVBL1 RUVBL2 SIRT6 SLX4
TEN1 TERF2 TFPT TINF2 TNKS TNKS2 XRCC5 YY1
